# STAT5A (signal transducer and activator of transcription 5A)

Organism: Homo sapiens
Source: ChEA3 tissue library, heart
Content: genes co-expressed with the factor in samples of this tissue

Co-expressed genes (300):
WAS, THAP7, NLRX1, SLC11A1, BCL2L15, ERO1B, XAGE5, MYL12AP1, RPL9P18, HOXC10, OR4A14P, TUBBP1, NAP1L6P, MORN3, TMEM132E, ZNF274, RP11-553P9.1, ACSL6, ZNF670-ZNF695, TCAF2, HEATR4, MARCHF1, FDXR, WASHC2FP, ZNF441,
MYO3A, HAUS3, GRIP1, DIS3, MTND6P4, OMA1, DTX2, ZNF969P, ENTR1, CH17-472G23.2, PDAP1, UEVLD, C18orf54, SNRNP40, CMC2, TCOF1, TRAPPC11, ATXN1L, PDCD10, CCDC117, FAAP20, CRBN, KNG1, MAML1, SLC4A4,
COPS3, CHAF1A, DPP9, DENND3, SYMPK, TUBGCP6, DOCK4, ZDHHC21, CHAC1, IAH1, SPOP, RPA1, SART3, PITRM1, RNMT, ELP2, HAGH, KIF11, MTREX, TTBK2, RBM4, YIPF3, ITPR2, MTND5P10, TASOR2,
NCOA7, VPS53, UBFD1, AHSA1, DYM, KCNJ2, RRM1, RALBP1, SETSIP, P2RY1, ZNF136, RBM12B, SOX4, PM20D2, RALGAPB, H2AC11, TOR1AIP2, RSU1, CUL3, SAP18, GSTK1, MIEF1, PROX1, ZBTB37, HM13,
WASF2, C19orf25, CD46, GPR176, SBF2, BAZ2B, IRS4, P3H1, RPP14, ZEB1, MRAS, DHFR, TAF1D, OSMR, DHX15, UBE2I, RBM3, SIK3, IGF1R, DMXL1, WDR26, MDN1, GJC1, SF1, MCAM,
TMEM107, LYZ, USP47, PCSK5, TSLIG1, GNL3, GNPTAB, C6orf62, IGHVII-30-43, LETM1, STIM1, CCT3, FLOT2, NUSAP1, CLU, CAPZA2, CINP, ACAT1, HLA-B, HBA1, ERICH3, RPL17, PTPRJ, MKI67, TSC22D1,
NOP56, HINT3, GABARAP, SERPINF1, GGT5, EIF4A1, UQCRC2, SERPINA3, NSD1, SNED1, CHI3L2, ACVRL1, PPARG, TMEM59, XPNPEP2, NPTX2, MCM4, ADD3, CFD, C1R, RPS11, CNOT1, RPL36, C7, ALDH1L1,
TGFBR2, SCARA5, C3, C1QTNF1, EPHX1, OAF, MGP, SRPX, RTEL1P1, ADH1B, ADCY3, LSP1, CHI3L1, SIX2, SNHG32, FANCG, CIRBP, CALHM2, PLAAT4, CST3, MORF4L2, CSF1, TIMP4, MAFB, OSR2,
SERPING1, FGR, SPRY1, TWIST2, FAM20C, CHST1, RP11-301A5.2, MAOA, IL15RA, GALNT15, SLC49A3, IL18R1, AOX1, GSN, IFI35, SPTBN4, PCSK1, ACKR1, CNR1, CEBPD, MAP3K6, FES, COL5A3, COL6A3, AC092664.1,
CTSF, CD5, JADE2, TNS2, PPL, PLIN4, GAS1, CES1, KPNB1, APOL3, PTGER4, CYGB, RP5-862P8.3, ANGPTL2, SOD3, TRADD, ANGPT2, ADRA2A, HR, SLC15A3, CAP1, ANKRD35, NRGN, LRRC25, HCK,
SYNE3, RP4-641G12.3, IL1R1, MOB3C, ATOH8, KCNS2, RP4-687K1.2, ITGAM, RASL11A, HGF, SPI1, PLPP1, RPS6KA2, ZBTB47, PDE2A, S1PR4, HLA-DRB1, NLRP6, RAMP3, CTSL, FCN2, VIT, PCED1CP, IRF7, SCN1B,
CTC1, H6PD, SPINK6, UBAP2L, NR1H2, FAIM2, PLPP3, IGLV3-10, IRF5, SLC43A3, GHDC, KCNIP3, PLEKHF1, SLC8B1, INMT, CHST2, CST7, CLEC14A, MYO1F, C1QB, STEAP1, SECTM1, IL17RC, P2RY2, RP11-113K21.1
